Organism: Sus scrofa
Source: Gene Ontology annotations
Aspect: biological process
Evidence codes: IBA biological aspect of ancestor; IEA electronic annotation

Genes annotated directly (3):
- ELP5 (elongator acetyltransferase complex subunit 5): involved in, IBA
- QNG1 (Q-nucleotide N-glycosylase 1): involved in, IBA
- THUMPD1 (THUMP domain containing 1): involved in, IEA; IBA

Genes annotated directly: involved in, IEA (14):
- DTWD2 (DTW domain containing 2)
- TRMT9B
- CDK5RAP1 (CDK5 regulatory subunit associated protein 1)
- OSGEP (O-sialoglycoprotein endopeptidase)
- QTGAL (queuosine-tRNA galactosyltransferase)
- CDKAL1 (CDK5 regulatory subunit associated protein 1 like 1)
- THG1L (tRNA-histidine guanylyltransferase 1 like)
- NSUN6 (NOP2/Sun RNA methyltransferase 6)
- GTPBP3 (GTP binding protein 3, mitochondrial)
- AARS1 (alanyl-tRNA synthetase 1)
- QTRT2 (queuine tRNA-ribosyltransferase accessory subunit 2)
- METTL1
- QTRT1 (queuine tRNA-ribosyltransferase catalytic subunit 1)
- METTL6

Genes annotated directly: involved in, IBA; IEA (5):
QTMAN TRUB1 DTWD1 WDR4 TRIT1

Further genes annotated to more specific terms (66):
A0A5G2QJQ4, ADAT2, ALKBH1, ALKBH8, BCDIN3D, CALN1, CTU1, CTU2, DALRD3, DUS1L, DUS2, DUS3L, DUS4L, ELP1, ELP2, ELP3, ELP4, ELP6, F1S0K0, FTSJ1, GON7, HSD17B10, KTI12, LAGE3, LOC100516084,
LOC102166335, MOCS3, MPST, MTFMT, MTO1, NAT10, NSUN2, NSUN3, OSGEPL1, P4HTM, PUS1, PUS10, PUS3, PUS7, RPUSD1, RPUSD2, RPUSD4, SEPSECS, SLC35F2, TARBP1, THUMPD3, TP53RK, TPRKB, TRMT1, TRMT10A,
TRMT10B, TRMT10C, TRMT112, TRMT13, TRMT1L, TRMT44, TRMT5, TRMT6, TRMT61A, TRMT61B, TRMU, TRUB2, TYW3, TYW5, URM1, YRDC

GO term: tRNA modification
The covalent alteration of one or more nucleotides within a tRNA molecule to produce a tRNA molecule with a sequence that differs from that coded genetically.
Identifier: GO:0006400
Parent terms: is a tRNA processing; is a RNA modification
Child terms with annotated genes: tRNA wobble base modification (30); tRNA dihydrouridine synthesis (4); tRNA threonylcarbamoyladenosine modification (9); charged-tRNA amino acid modification (2); tRNA methylation (30); tRNA pseudouridine synthesis (9); wybutosine biosynthetic process (3); tRNA thio-modification (7); tRNA methylthiolation (2); tRNA acetylation (1); mitochondrial tRNA modification (10); regulation of translational initiation by tRNA modification (1)
